GO term: T cell lineage commitment
Species: Canis lupus familiaris
Database: Gene Ontology annotations
Description: The process in which a lymphoid progenitor cell becomes committed to becoming any type of T cell.
Identifier: GO:0002360
Synonyms: T lymphocyte lineage commitment; T-cell lineage commitment; T-lymphocyte lineage commitment
Parent terms: is a cell fate commitment; part of T cell differentiation
Child terms with annotated genes: alpha-beta T cell lineage commitment (8); gamma-delta T cell lineage commitment (1); CD4-positive or CD8-positive, alpha-beta T cell lineage commitment (8)
Aspect: biological process
Evidence codes: IEA electronic annotation

Genes annotated directly (1):
- FOXN1 (forkhead box N1): involved in, IEA

Further genes annotated to more specific terms (9):
LY9, CTSV, MTOR, TOX, SCART1, TBX21, A0A8I3Q4C9, IL6, BATF
